GO term: photoreceptor connecting cilium
Species: Macaca mulatta
Database: Gene Ontology annotations
Description: The portion of the photoreceptor cell cilium linking the photoreceptor inner and outer segments. It's considered to be equivalent to the ciliary transition zone.
Identifier: GO:0032391
Parent terms: is a ciliary transition zone; part of photoreceptor cell cilium
Child terms with annotated genes: photoreceptor distal connecting cilium (3)
Aspect: cellular component
Evidence codes: IBA biological aspect of ancestor; IEA electronic annotation

Genes annotated directly (3):
- RPGRIP1L (RPGRIP1 like): is active in, IBA
- TSGA10IP (testis specific 10 interacting protein): is active in, IBA
- A0A1D5QA68: is active in, IBA

Genes annotated directly: located in, IEA (26):
BBS4, CETN3, CFAP410, GNAT1, IFT140, IFT20, IFT52, IFT57, IQCB1, KIFAP3, LCA5, LOC701476, MAK, MYO7A, NPHP4, PCDHB13, RP1, SEPTIN2, SPATA7, SPTBN5, TBCC, TTC8, USH1G, USH2A, WDR19,
WHRN

Genes annotated directly: is active in, IBA | located in, IEA (4):
- FAM161A (FAM161 centrosomal protein A)
- LOC696443
- RPGRIP1 (RPGR interacting protein 1)
- TOPORS (TOP1 binding arginine/serine rich protein, E3 ubiquitin ligase)
